Organism: Gallus gallus
Source: Gene Ontology annotations
Aspect: molecular function
Evidence codes: IBA biological aspect of ancestor; IEA electronic annotation

Genes annotated directly (3):
- FFAR4: enables, IBA; IEA
- TAS1R1: enables, IEA
- TAS1R3: contributes to, IEA

Further genes annotated to more specific terms (4):
TAS2R40, PKD2L1, LOC101747503, TAS2R7

GO term: taste receptor activity
Combining with soluble compounds to initiate a change in cell activity. These receptors are responsible for the sense of taste.
Identifier: GO:0008527
Synonyms: gustatory receptor
Parent terms: is a transmembrane signaling receptor activity
Child terms with annotated genes: bitter taste receptor activity (3); sour taste receptor activity (1); sweet taste receptor activity (1)
